Organism: Homo sapiens
Source: DisGeNET, all sources
Class: Finding

Score 0.1 to 0.3 (18):
- DYRK1A (dual specificity tyrosine phosphorylation regulated kinase 1A)
- FANCB (FA complementation group B)
- FOXG1 (forkhead box G1)
- GATA2 (GATA binding protein 2)
- GGCX (gamma-glutamyl carboxylase)
- MC1R (melanocortin 1 receptor)
- OCA2 (OCA2 melanosomal transmembrane protein)
- PEX6 (peroxisomal biogenesis factor 6)
- PTCH1 (patched 1)
- PTEN (phosphatase and tensin homolog)
- SPG7 (SPG7 matrix AAA peptidase subunit, paraplegin)
- TYR (tyrosinase)
- AP1S2 (adaptor related protein complex 1 subunit sigma 2)
- AIFM1 (apoptosis inducing factor mitochondria associated 1)
- SLC45A2 (solute carrier family 45 member 2)
- PHIP (PHIP subunit of CUL4-Ring ligase complex)
- TRAF7 (TNF receptor associated factor 7)
- ASXL1 (ASXL transcriptional regulator 1)

Disease: Abnormality of the optic nerve
UMLS: C0029131
